Gene list: GOMF_NUCLEOSIDE_TRIPHOSPHATASE_REGULATOR_ACTIVITY
Species: Homo sapiens
Database: MSigDB 2026.2.Hs, GO molecular function
Description: nucleoside-triphosphatase regulator activity
Exact source: GO:0060589

Members (506):
RASAL3, IPO7, HSPA4L, ARFGAP3, ECT2L, RGS3, SGSM2, TBC1D15, TBC1D2, GPSM3, RABGAP1, SPATA13, TBC1D10C, AGAP9, PLEKHG6, SEC61B, DENND3, GIT2, FARP2, SMCR8, RGS8, ARHGAP10, RGS17, BCR, HYOU1,
ARHGAP11B, AGAP3, IQSEC1, SESN2, RGS1, AGAP4, DENND5B, HPS4, IQSEC2, RGS4, ARHGAP39, TBC1D7, TBC1D3B, TBC1D10A, DENND4A, RABIF, ARFGAP1, ARHGAP42, RGS5, RIN3, ARHGEF19, ARAP2, TBC1D10B, TBC1D12, RIC8B,
GMIP, RHOD, CCDC88A, RASGRP3, ARHGDIB, BRSK2, TIAM2, SLC38A9, ARHGAP27, DOCK8, EXPH5, AGFG2, DENND5A, SRGAP3, GARNL3, WDR41, LAMTOR5, HERC1, MON1A, ARHGAP18, AGAP2, VAV1, KATNB1, HTR2B, PLEKHG2,
RASGRF2, MCF2, PLCB1, RGS21, RASA4, MON1B, DENND1A, ADAP1, ARHGAP28, ELMOD2, ARHGAP32, IPO5, CYTH1, ARHGEF3, BAG3, ARHGEF2, RGS16, USP6NL, DENND6A, MTSS2, DENND1B, AGAP11, ARHGEF6, CDC42SE1, RAB3IL1,
PDE6D, NCKAP1L, RCC1, SH3BP4, CHN2, ARHGEF38, ARHGAP6, RAPGEF4, RGS18, VAV2, IQSEC3, THG1L, ARHGAP12, ALDH1A1, DOCK2, TBC1D30, OCRL, ARAP1, TSFM, SIPA1L3, GCGR, GIT1, RASAL2, ADAP2, SIPA1L1,
RAPGEF3, ASAP1, SOS2, ARHGAP11A, IQGAP1, ARHGAP9, ARHGEF28, SIPA1, RGL1, ARHGEF10, CCZ1B, TBC1D5, ACAP1, EIF2B3, C9orf72, SIL1, SIRPA, SYDE1, RAP1GAP2, ARHGEF16, SBF2, PREB, RASGEF1B, EGF, RALGAPB,
SH3BP5, PLCD4, BAG5, ACAP2, PFN1, RGS7, IQGAP2, NGB, SGSM1, SYNGAP1, ARHGDIG, EVI5, VAV3, TBCC, RIN1, EPS8L1, RIC1, LLGL2, DOCK3, LLGL1, RAP1GDS1, DGKI, RALBP1, GNB5, FARP1,
ARHGEF17, ARHGEF12, PCP2, ARHGEF5, ARHGAP21, HMGCR, ASAP2, EIF2B4, JUN, RANGAP1, RASA2, ARFGEF3, TSC2, SWAP70, TRAPPC1, TBC1D21, ARHGEF37, ANKRD27, ARHGEF40, RINL, SYDE2, HSPH1, BAG2, PREX2, ARHGAP45,
DENND2C, ARHGAP40, RABGEF1, TBC1D1, TBC1D3D, SRGAP2C, ARHGAP23, FGD2, LAMTOR2, RANBP10, TBC1D22B, IQGAP3, FLCN, TBC1D3K, LAMTOR3, ARHGEF4, RALGAPA2, RANBP1, CPEB2, SBF1, PDGFRB, ABR, RACGAP1, TBC1D13, RAP1GAP,
AGAP7P, DIS3, FGD4, RASAL1, RGL4, STARD8, GPSM1, HSPBP1, BCAR3, TBC1D3E, ARHGAP24, RGS14, BAG4, ARHGAP44, STXBP5, TBC1D3H, ARHGEF9, GBF1, DENND4B, RIMS1, ELMOD1, TBC1D3I, SEC23A, PSD3, RABGAP1L,
RAP1A, TRAPPC10, TBC1D9B, DNM1L, TBC1D14, DENND2A, PLEKHG5, LAMTOR4, CCDC88C, MYO9A, SH3BP1, ARHGAP15, TGM2, CYTH2, WAS, DNMBP, TBC1D16, TBC1D17, MON2, NUCB2, GDI1, SRGAP1, ARL2BP, PSD, STARD13,
HERC2, HSPA4, TRIO, RABEP2, WASL, PLEKHG7, ARRB1, PLEKHG1, EIF5, RGS10, RASGRP1, CCZ1, SOS1, GNAQ, DOCK1, SH2D3C, DENND2D, TAGAP, KRIT1, RAB3GAP2, CDC42EP2, HPS1, SMAP2, RAPGEFL1, SLIT2,
SRGAP2, LARS1, SEC23B, ARHGEF7, TBC1D3C, TBC1D8, PLEKHG4B, ARHGEF18, RAB3GAP1, LAMTOR1, PSD2, PLEKHG3, FAM13B, CYTH3, DLC1, TBC1D26, DEF6, MCF2L2, PLXNB1, ARFGAP2, DENND4C, RAPGEF6, FBXO8, CYTH4, TBC1D9,
RGS20, ARHGAP20, ADGRB3, SH2D3A, GRTP1, RGS2, RGP1, PTGIR, GAPVD1, RGS12, TBC1D22A, ARHGEF33, THY1, ITSN1, ARFGEF2, TBCD, TBC1D25, PSD4, EIF2B5, RGL3, AGFG1, RCC1L, EVI5L, SERGEF, SMAP1,
DEPDC5, DOCK9, RHOH, CHML, ARHGAP35, EIF2B1, ARHGAP1, RGS19, ALS2CL, ARHGDIA, RHOU, ASAP3, TBC1D3G, RASA4B, RP2, TNK2, FAM13A, SIPA1L2, RGS13, RASGRF1, VPS9D1, RASGRP4, ARHGAP33, RASA3, DOCK5,
MYO9B, ERRFI1, BAG1, GNA13, EEF1B2, RTKN, DENND2B, RALGPS1, RIC8A, DOCK6, OBSCN, RASA1, ARHGAP17, KNDC1, TBC1D3F, NF1, GRB2, AGAP1, ARHGAP8, ARHGAP19, DENND10, TIAM1, RALGAPA1, MYCBP2, ARHGEF1,
ARHGEF10L, RAPGEF2, ARF4, ARHGAP4, TBC1D4, DENND6B, FGD3, EIF2B2, DEPTOR, RPGR, AGAP6, ARFGEF1, TRAPPC9, KALRN, ARHGEF15, RASGEF1C, RABEP1, GRIPAP1, ITGB1BP1, DOCK11, ARHGEF25, OPHN1, RANGRF, GOPC, ARHGEF11,
RHOF, STXBP5L, RGS6, GRPEL2, RALGDS, ARHGEF39, PLCG1, AKAP13, ARHGAP22, TBCK, RCBTB2, CHM, RGS9, EPS8L2, CCAR2, TBXA2R, FGD1, NPRL2, AGAP5, ALS2, DOCK10, ACAP3, EEF1D, TBC1D2B, TRAPPC3L,
ARHGAP25, SH3BP5L, KIAA1755, GRPEL1, ECT2, ARHGEF26, MADD, ARHGAP30, RASGRP2, FGD6, NET1, ARHGAP26, ARHGAP31, TBC1D8B, DAB2IP, EPS8L3, RIN2, RALGPS2, RUNDC3A, RGS11, RASGEF1A, MCF2L, TBC1D3L, SGSM3, DOCK7,
TRAPPC4, BNIP2, CHN1, ARHGAP29, GPSM2, PLCE1, TBC1D3, PREX1, GPS1, P2RY12, RAPGEF1, TBC1D20, NUCB1, PLEKHG4, GDI2, ARHGAP36, ARHGAP5, GPS2, FGD5, RGL2, DENND1C, SRGAP2B, ITSN2, RAB3IP, NRP1,
NGEF, DOCK4, TRAPPC3, RAPGEF5, LRRK2, HACD3
